# vitamin D-dependent rickets, type 1A

Organism: Homo sapiens
Source: GenCC gene-disease validity submissions

Genes (1):
- CYP27B1 (cytochrome P450 family 27 subfamily B member 1): strong (autosomal recessive, Labcorp Genetics (formerly Invitae)) PMID:9837822 PMID:17488797; definitive (autosomal recessive, ClinGen) PMID:9295274 PMID:9415400; definitive (autosomal recessive, Natera)

Identifier: MONDO:0020723
